Organism: Sus scrofa
Source: Gene Ontology annotations
Aspect: biological process
Further genes annotated only to more specific terms: 811
Evidence codes: IBA biological aspect of ancestor; IEA electronic annotation; ISS sequence or structural similarity

Genes annotated directly (5):
- FGD1 (FYVE, RhoGEF and PH domain containing 1): involved in, IBA; IEA
- SH3BGRL3 (SH3 domain binding glutamate rich protein like 3): involved in, IBA; IEA
- MAST1 (microtubule associated serine/threonine kinase 1): involved in, IBA; IEA
- CCL3L1 (chemokine (C-C motif) ligand 3-like 1): involved in, ISS
- RHOA (ras homolog family member A): involved in, ISS

Genes annotated directly: involved in, IBA (19):
- ARHGAP10 (Rho GTPase activating protein 10)
- FGD2 (FYVE, RhoGEF and PH domain containing 2)
- FGD3 (FYVE, RhoGEF and PH domain containing 3)
- FGD4 (FYVE, RhoGEF and PH domain containing 4)
- MAST2 (microtubule associated serine/threonine kinase 2)
- MAST3 (microtubule associated serine/threonine kinase 3)
- MAST4 (microtubule associated serine/threonine kinase family member 4)
- NAA25 (N-alpha-acetyltransferase 25, NatB auxiliary subunit)
- PACSIN1 (protein kinase C and casein kinase substrate in neurons 1)
- PACSIN2 (protein kinase C and casein kinase substrate in neurons 2)
- PACSIN3 (protein kinase C and casein kinase substrate in neurons 3)
- RANBP10 (RAN binding protein 10)
- RANBP9 (RAN binding protein 9)
- SH3D19 (SH3 domain containing 19)
- SORBS1 (sorbin and SH3 domain containing 1)
- SORBS2 (sorbin and SH3 domain containing 2)
- SORBS3 (sorbin and SH3 domain containing 3)
- STRIP1 (striatin interacting protein 1)
- STRIP2 (striatin interacting protein 2)

Genes annotated directly: involved in, IEA (60):
ACTRT3, TUBE1, CAP1, CAP2, GAN, TUBB, LOC100154405, A0A8W4FCC3, LMNA, FMNL1, TUBAL3, ACTL9, ACTR10, SIPA1L3, SVIL, ACTL10, VIL1, TUBD1, CCL11, SEPTIN9, DMTN, TUBA1A, ADD1, CYLC1, KRT4,
ABLIM2, AVIL, ACTRT2, FMNL3, TUBB4B, TEDC1, TUBB2B, MDK, VILL, MYH9, ACTG1, CCL2, CDC42BPA, CYLC2, FMNL2, DIAPH3, GPR35, CNTNAP1, TNIK, MICAL3, LMNB1, ABLIM3, SNUPN, PAK5, ABLIM1,
KRT25, TUBB4A, DIAPH1, PRICKLE1, SEPTIN7, SYNE3, ANK3, BFSP1, TEDC2, DPYSL2

GO term: cytoskeleton organization
A process that is carried out at the cellular level which results in the assembly, arrangement of constituent parts, or disassembly of cytoskeletal structures.
Identifier: GO:0007010
Synonyms: cytoskeleton organisation
Parent terms: is a organelle organization
Child terms with annotated genes: microtubule cytoskeleton organization (417); actin cytoskeleton organization (360); cortical cytoskeleton organization (31); establishment or maintenance of cytoskeleton polarity (5); septin cytoskeleton organization (2); intermediate filament cytoskeleton organization (82); presynaptic cytoskeleton organization (2); postsynaptic cytoskeleton organization (12)
